GO term: WASH complex
Species: Macaca mulatta
Database: Gene Ontology annotations
Description: A protein complex that localizes at the surface of endosomes, where it recruits and activates the Arp2/3 complex to induce actin polymerization. In human, the WASH complex is composed of F-actin-capping protein subunits alpha and beta, WASH1, FAM21, KIAA1033, KIAA0196 and CCDC53.
Identifier: GO:0071203
Parent terms: is a protein-containing complex; part of cytoplasm
Aspect: cellular component
Evidence codes: IBA biological aspect of ancestor; IEA electronic annotation

Genes annotated directly (7):
- CAPZA1 (capping actin protein of muscle Z-line subunit alpha 1): part of, IEA
- TBC1D23 (TBC1 domain family member 23): colocalizes with, IEA
- SNX27 (sorting nexin 27): colocalizes with, IEA
- DNAJC13 (DnaJ heat shock protein family (Hsp40) member C13): colocalizes with, IEA
- LOC719082 (WASH complex subunit 2A): part of, IBA
- WIPF3 (WAS/WASL interacting protein family member 3): part of, IBA; IEA
- CAPZB (capping actin protein of muscle Z-line subunit beta): part of, IEA

Genes annotated directly: part of, IEA; IBA (4):
WASHC1 WASHC5 WASHC3 WASHC4
